Organism: Saccharomyces cerevisiae
Source: YeastEnrichr library GO Molecular Function 2018
Set type: genes annotated to a Gene Ontology molecular function

Genes (20):
AGC1 AGP1 AVT1 AVT3 AVT4 AVT5 AVT6 AVT7 DIP5 ERS1 GAP1 GNP1 HEM25 MUP1 MUP3 ODC1 ODC2 ORT1 PUT4 YMC1

Gene list: L-amino acid transmembrane transporter activity (GO:0015179)
